Organism: Caenorhabditis elegans
Source: WormEnrichr library RNAi Phenotypes WormBase 2018
Set type: genes associated with a phenotype

Genes (47):
- alg-1 (Protein argonaute-1)
- alg-2 (Protein argonaute-1)
- atg-3 (Ubiquitin-like-conjugating enzyme ATG3)
- B0207.6 (GPN-loop GTPase 2)
- C15C6.1 (uncharacterized protein)
- col-19 (Cuticle collagen 19)
- cul-1 (Cullin-1)
- dcr-1 (Death-promoting deoxyribonuclease)
- dre-1 (F-box domain-containing protein;F-box protein dre-1)
- elt-1 (GATA-type domain-containing protein;Transcription factor elt-1)
- F56B3.4 (RNA polymerase II-associated protein 1 N-terminal domain-containing protein;RPAP1_N domain-containing protein)
- grd-2 (Ground-like domain-containing protein)
- grd-4 (Ground-like domain-containing protein)
- hbl-1 (C2H2-type domain-containing protein;Hunchback-like protein)
- let-526 (ARID domain-containing protein)
- let-92 (Serine/threonine-protein phosphatase 2A catalytic subunit)
- lin-42 (PAS domain-containing protein;Period protein homolog lin-42)
- madf-3 (Alcohol dehydrogenase transcription factor myb/sant-like protein)
- mec-7 (Tubulin beta-1 chain)
- ncbp-1 (Nuclear cap-binding protein subunit 1)
- ned-8 (Ubiquitin-like protein NEDD8)
- nhr-25 (Nuclear hormone receptor family member nhr-25)
- orc-1 (Origin recognition complex subunit 1)
- orc-2 (Origin recognition complex subunit 2)
- orc-4 (ORC (Origin Recognition Complex) subunit)
- phkg-1 (Protein kinase domain-containing protein;phosphorylase kinase)
- pop-1 (Protein pop-1)
- ptr-1 (SSD domain-containing protein)
- ptr-20 (SSD domain-containing protein)
- puf-9 (PUM-HD domain-containing protein)
- rbm-28 (RRM domain-containing protein)
- rbm-39 (RRM domain-containing protein)
- rbx-1 (RING-box protein 1)
- rbx-2 (RING-box protein 2)
- sea-2 (Signal element on autosome protein 2)
- skr-1 (Skp1-related protein)
- skr-18 (Skp1-related protein)
- spd-1 (Protein regulator of cytokinesis 1)
- tbb-1 (Tubulin beta chain)
- tbb-2 (Tubulin beta-2 chain)
- ubc-12 (NEDD8-conjugating enzyme ubc-12)
- ula-1 (NEDD8-activating enzyme E1 regulatory subunit)
- unc-59 (Septin)
- wrt-1 (Warthog protein 1 N-product)
- xpd-1 (General transcription and DNA repair factor IIH helicase subunit XPD)
- xpo-1 (Exportin-1 C-terminal domain-containing protein;Importin N-terminal domain-containing protein)
- Y87G2A.1 (uncharacterized protein)

Set: breaks in alae WBPhenotype:0000280
